Organism: Homo sapiens
Source: Probes & Drugs

Targets (5):
- DFR1: biochemical pActivity 7.64
- DHFR (dihydrofolate reductase): biochemical pActivity 6.03
- FOLA: biochemical pActivity 6.82
- GBA1 (glucosylceramidase beta 1): biochemical pActivity 5.11
- PDF (peptide deformylase, mitochondrial): inhibitor

Compound: PD006321
